GO term: axon extension
Species: Danio rerio
Database: Gene Ontology annotations
Description: Long distance growth of a single axon process involved in cellular development.
Identifier: GO:0048675
Synonyms: axon extension involved in development
Parent terms: is a neuron projection extension; part of axonogenesis
Child terms with annotated genes: axon extension involved in axon guidance (4)
Aspect: biological process
Evidence codes: IBA biological aspect of ancestor; IGI genetic interaction; IMP mutant phenotype; ISS sequence or structural similarity

Genes annotated directly (26):
- col6a3 (collagen, type VI, alpha 3): acts upstream of or within, IMP PMID:26004199
- cyfip1 (cytoplasmic FMR1 interacting protein 1): acts upstream of or within positive effect, IMP PMID:29518358 | involved in, ISS
- fam53b (family with sequence similarity 53 member B): acts upstream of or within, IMP PMID:24513284
- fus (FUS DNA/RNA binding protein): acts upstream of or within, IMP PMID:28358904
- gemin2 (gem nuclear organelle associated protein 2): acts upstream of or within, IMP PMID:16204184
- grnb (granulin b): acts upstream of or within, IGI with ZFIN:ZDB-MRPHLNO-101104-5, ZFIN:ZDB-MRPHLNO-101104-6 PMID:20967127; IMP PMID:20967127
- isl1a (ISL LIM homeobox 1a): acts upstream of or within, IMP PMID:16672347
- isl2a (ISL LIM homeobox 2a): acts upstream of or within, IMP PMID:16672347; IMP PMID:24513284
- katna1 (katanin catalytic subunit A1): acts upstream of or within, IGI with ZFIN:ZDB-MRPHLNO-061004-1, ZFIN:ZDB-MRPHLNO-101108-12 PMID:20829563; IMP PMID:20829563
- myo10l1 (myosin X, like 1): acts upstream of or within, IMP PMID:31476133 | involved in, IBA
- myo10l3 (myosin X, like 3): involved in, IBA
- myo9ab (myosin IXAb): acts upstream of or within, IGI with ZFIN:ZDB-MRPHLNO-161010-1, ZFIN:ZDB-MRPHLNO-161010-2 PMID:29462312
- plxna3 (plexin A3): acts upstream of or within, IGI with ZFIN:ZDB-MRPHLNO-070613-2, ZFIN:ZDB-MRPHLNO-090811-1 PMID:19059233; IMP PMID:19059233
- plxnb1a (plexin b1a): acts upstream of or within, IMP PMID:19059233
- plxnb1b (plexin b1b): acts upstream of or within, IMP PMID:19059233
- robo3 (roundabout, axon guidance receptor, homolog 3 (Drosophila)): acts upstream of or within, IMP PMID:16129585
- sema5a (sema domain, seven thrombospondin repeats (type 1 and type 1-like), transmembrane domain (TM) and short cytoplasmic domain, (semaphorin) 5A): acts upstream of or within, IGI with ZFIN:ZDB-MRPHLNO-070613-2, ZFIN:ZDB-MRPHLNO-090811-1 PMID:19059233; IMP PMID:19059233 | involved in, IBA
- sema5ba (sema domain, seven thrombospondin repeats (type 1 and type 1-like), transmembrane domain (TM) and short cytoplasmic domain, (semaphorin) 5Ba): involved in, IBA
- smn1 (survival of motor neuron 1, telomeric): acts upstream of or within, IMP PMID:16204184; IMP PMID:20946666; IMP PMID:25088406; IMP PMID:26134627
- spast (spastin): acts upstream of or within, IGI with ZFIN:ZDB-MRPHLNO-061004-1, ZFIN:ZDB-MRPHLNO-101108-12 PMID:20829563; IMP PMID:20829563; IMP PMID:23897888
- ssna1 (Sjogren syndrome nuclear autoantigen 1): involved in, IBA
- tardbpa (TAR DNA binding protein a): acts upstream of or within, IGI with ZFIN:ZDB-GENO-170628-11 PMID:23457265; IGI with ZFIN:ZDB-GENO-170628-12 PMID:23457265; IGI with ZFIN:ZDB-GENO-170628-13 PMID:23457265; IGI with ZFIN:ZDB-GENO-170628-14 PMID:23457265; 14 more
- thsd7aa (thrombospondin, type I, domain containing 7Aa): acts upstream of or within, IMP PMID:27484901
- tppp2 (tubulin polymerization-promoting protein family member 2): acts upstream of or within, IMP PMID:24513284
- trarg1a (trafficking regulator of GLUT4 (SLC2A4) 1a (gene/pseudogene)): acts upstream of or within, IMP PMID:24513284
- ubap1 (ubiquitin associated protein 1): acts upstream of or within, IMP PMID:31203368

Further genes annotated to more specific terms (4):
col4a6, col4a5, dcc, col19a1
